H3K9me3 Peripheral Blood Mononuclear Primary Cells
Homo sapiens, Enrichr library Epigenomics Roadmap HM ChIP-seq

Set type: genes marked by a histone modification in a cell type, from ChIP-seq
Resource: http://www.roadmapepigenomics.org/

Genes (207):
RBM44, OR2AK2, EN1, OR8U9, SPAG6, YES1, MIR377, KRTAP10-5, PCDHB6, KRTAP10-9, ZNF667, OR1L6, LDHAL6A, XCR1, CAPZA3, PCDHB11, ZNF280B, LHX8, NOS3, GRM7, MCC, ZNF841, PCDHA10, FAM135B, OR10H4,
DCAF4, GPR139, KLKB1, RPL10L, HOXA9, KCNV2, KBTBD13, KRTAP10-4, FOXD3, ZNF267, FANK1, SLC7A14, GFRA1, ANKRD34C, NKAPL, GULP1, DLGAP1, MEIS2, OR51S1, TMED1, TRIM60, GBP5, ZFP2, DCAF4L2, FAAH,
PCSK1, PGBD5, ZFR2, SLC45A2, CA10, NLRP4, ZNF722, MIR496, CDH7, SNAP25, HCN1, CCDC169-SOHLH2, DLK1, POM121L12, RANBP17, KCNG2, CYP17A1, FBN2, HOXD10, DLX3, KRTAP10-2, OR8U8, GALNT13, PRR23B, KRTAP10-8,
ADAMTS20, DSC3, KRTAP10-10, KRTAP10-1, DND1, BDNF, MIR9-2HG, MBL2, KLRC4, TBX20, ZNF836, NPFFR1, DLX2, ZNF486, CLCA3P, AGGF1, MAB21L2, MIR615, AKR1D1, SOX11, EPHA7, TJP1, MAL2, ARHGAP39, ASB2,
FEM1C, SOWAHC, NOS1, RBFOX1, KRTAP10-6, TUBA3C, KRTAP10-11, JAKMIP1, ZNF735, ZIC5, ZFP14, PLCZ1, LUZP2, FAH, FOXA2, PCDHB2, KCNC3, PCDHGA11, OR2Z1, TBX15, OR1L4, KCNC1, PRR23C, ZNF35, EVX2,
PRR23A, TMEM63C, HYDIN, ZNF506, DBX1, OR10H3, FZD10, MGA, KLHL35, CYSLTR2, DMRT2, DCC, PENK, ZNF266, KIF2B, EPHA5, IFT140, FOXO3, DLX1, SP9, SOX1, RNF32, TUBA3D, SHANK2, ANPEP,
OR2AT4, KCTD8, OR10AD1, ZNF561, CBR1, RPA2, DCAF4L1, ZNF383, CDC27, OR4C15, ALX1, OR5AP2, SNX16, ZNF562, KRTAP10-3, KRTAP10-12, PCDHGA6, RAB37, CPNE4, FZD9, HTR5A, FABP6, TARM1, TTC28, KCNA4,
HOXD3, PCDH20, CTNNA2, KCND2, NOL4, DNAH9, TRPC6, DIO3, ZFP42, TRIML2, CBLN4, HOXC11, SOHLH2, TMEM185B, PCDHGB6, FAM50B, OR5M11, OR8U1, RPF1, NKX2-4, GPR6, KLRC1, LIN28B, PCDHB12, ADAM2,
OR2L13, OR4C6, LDHAL6B, GPR158, ZNF679, GVINP1, LHX2
